Organism: Drosophila melanogaster
Source: Alliance of Genome Resources disease annotations
Evidence codes: IEA electronic annotation

Associated genes (11):
- Act79B (Actin 79B): implicated via orthology, IEA based on ACT1 (Sce)
- Act57B (Actin 57B): implicated via orthology, IEA based on ACT1 (Sce)
- Act42A (Actin 42A): implicated via orthology, IEA based on ACT1 (Sce)
- Arp53D (Actin-related protein 53D): implicated via orthology, IEA based on ACT1 (Sce)
- TfAP-2 (Transcription factor AP-2): implicated via orthology, IEA based on TFAP2B (Hsa), Tfap2b (Mmu); IEA based on TFAP2B (Hsa)
- Act87E (Actin 87E): implicated via orthology, IEA based on ACT1 (Sce)
- Act88F (Actin 88F): implicated via orthology, IEA based on ACT1 (Sce)
- zip (zipper): implicated via orthology, IEA based on MYH11 (Hsa)
- Mrtf (Myocardin-related transcription factor): implicated via orthology, IEA based on Myocd (Mmu)
- Act5C (Actin 5C): implicated via orthology, IEA based on ACT1 (Sce)
- Sox15 (Sox box protein 15): implicated via orthology, IEA based on SOX17 (Hsa)

Further genes annotated to more specific terms (1):
SCaMC

Disease: patent ductus arteriosus
A congenital heart defect characterized by the persistent opening of fetal DUCTUS ARTERIOSUS that connects the PULMONARY ARTERY to the descending aorta (AORTA, DESCENDING) allowing unoxygenated blood to bypass the lung and flow to the PLACENTA. Normally, the ductus is closed shortly after birth.
Identifier: DOID:13832
Synonyms: patency of the ductus arteriosus; PATENT DUCTUS ARTERIOSUS 1; patent ductus arteriosus familial; patent ductus botalli; PDA; PDA1
Parent terms: is a congenital heart disease
Child terms with annotated genes: Fontaine progeroid syndrome (1); Char syndrome (1)
